Set: Paralysis
Species: Homo sapiens
Database: Harmonizome dataset CTD Gene-Disease Associations
Description: Paralysis of voluntary muscles means loss of contraction due to interruption of one or more motor pathways from the brain to the muscle fibers. Although the word paralysis is often used interchangeably to mean either complete or partial loss of muscle strength, it is preferable to use paralysis or plegia for complete or severe loss of muscle strength, and paresis for partial or slight loss. Motor paralysis results from deficits of the upper motor neurons (corticospinal, corticobulbar, or subcorticospinal). Motor paralysis is often accompanied by an impairment in the facility of movement. (Human Phenotype Ontology, HP_0003470)
Link: http://ctdbase.org/detail.go?type=disease&acc=MESH:D010243
Set type: disease
Association: gene-disease associations by manual literature curation
Measurement: association by literature curation

Genes (774):
SIRT1, UNC45B, BCHE, MOG, INS, APP, CHRND, TRPM7, CASP3, BCL2, ACHE, TNF, BAX, FOS, MAPK1, ABCB1, MAPK3, JUN, IL1B, CAT, SOD1, VEGFA, FAS, IL10, IL6,
TP53, CCL2, CYP3A4, PTGS2, IL2, CHRNA4, CHRNB4, NOS2, AKT1, CHRNA3, HMOX1, CHRNB2, PRL, REN, SOD2, CASP9, CDKN1A, MYC, GPX1, ABCC3, IGF1, CYP1A2, SGK1, EGR1, GADD45A,
CALCA, MMP9, NGF, CASP8, CCND1, RELA, GSTM1, AGT, BCL2L1, CXCL8, NR3C1, IFNG, MAPK8, ID2, POMC, COL1A1, TGFB1, STIP1, SLC22A2, GSTA2, CHRM1, SPP1, CHRNA7, IL4, ALB,
ALDH1A1, DUSP1, BDNF, CYP1A1, ABCG2, ABCC2, NFKB1, PPARA, GSK3B, G6PD, TIMP1, PCNA, UBE2C, SERPINE1, EPHX1, XDH, VIM, CRH, F2, UGT1A1, MT1A, TRPV1, MDM2, HSPD1, MAOA,
LPL, HNRNPA2B1, TAC1, LHB, SLC2A1, CALR, HSPA8, ARL6IP5, CYP2B6, S100A8, PRKCB, KYAT1, MMP2, PON1, GCLC, EPHX2, THBS1, APOE, CTSD, GSTP1, FN1, NR1I2, MSMO1, EDN1, CYP2E1,
ODC1, NR4A1, CYP2C9, CREB1, CCNB1, AADAT, TAGLN, OPRM1, BRCA1, HTR3A, CTSL, AVP, SRC, CYCS, S100A9, EGFR, MKI67, CES2, LCN2, BTG2, HIF1A, C3, GAPDH, NR1I3, HSPB6,
SULT1A1, BAD, DDIT4, GLUL, NFKBIA, IL1A, APAF1, NPPA, CDKN1B, NEFH, CP, CYP1B1, CEBPB, DUSP6, NPPB, NOS1, DDIT3, VCAM1, AHR, ANXA1, CCNB2, RAF1, GOT1, SDC4, CYP3A5,
TH, TNFSF10, NPY, GSTA1, BAK1, FYN, OAT, CTNNB1, CXCL1, CCNE1, NUPR1, WIPI1, CALB1, E2F1, IL12A, AR, CCN2, ICAM1, HMGCS1, BIRC5, DRD2, IL18, CDK2, CYP2C19, ESR1,
FGF1, ATF3, MMP3, MCL1, CDKN3, BBC3, GHR, BIN1, PRKCD, EPRS1, CYBB, CASP1, ANXA5, GFAP, ABCC4, GAD1, HMGB2, RB1, PRDX1, GSTA4, CCL5, TYMS, CAPN1, CHRM2, CDK4,
HIGD1A, SLC29A1, LSS, NOX4, PER1, HSPA1A, NOS3, NQO1, CHRNA5, KLK1, PRC1, PARP1, POR, GPX3, CHRM4, PGK1, HMMR, DRD1, ACTA2, TUBB, GSTA3, PTGS1, GSR, MAPK9, ALAS1,
PALS2, AQP2, RBM34, SNCA, CCNA2, PCK1, ARC, TAT, DHFR, CD81, BTG3, IGFBP1, SLC22A7, SNAP25, APOA1, PLAT, G6PC1, CSF2, MAPK14, POLA1, GJA1, INHBE, CD44, GSTO1, FGF2,
TIMP2, UCP2, FASLG, HSPA5, GNAI2, TFRC, BNIP3, PDK1, HNRNPAB, PRKCE, HSP90AA1, KCNH2, EPO, CHRNA2, UGT1A5, PSPC1, RELN, NUCLEOLIN, STAR, ID3, CSE1L, KLF9, APOB, OPRK1, NEFL,
FABP1, MAP2K2, CDH1, HSPB1, HDAC1, HNF4A, ENPP2, GH1, CREM, CDCA3, FANCG, ATAD2, RRM2, DNMT1, LEP, SRXN1, TXNIP, ALDOA, CDC6, ABCA1, IFI44, HNRNPDL, LDLR, B2M, COL3A1,
FGA, EDNRB, NFE2L2, MCM6, UGT2B17, CASP7, NREP, ATP5F1A, GSS, SLC22A1, VDR, CALM2, GRK5, CDH2, MAP2K1, DLAT, HNMT, TTC3, MBP, CD2AP, RGS4, HMGCR, CRYAB, SLC2A3, GCH1,
CDKN2A, MMP13, IKBKB, MPO, CCNE2, TKT, MYCBP, PGD, HMGCS2, JUNB, NBN, ERBB2, ANXA4, TRIB3, IL5, TOP2A, SLC22A6, CTSB, ASS1, MAP2, S100A10, GSTM3, LEPR, SP1, CHEK1,
BNIP3L, SLC1A1, PDK4, CHRM5, CPT1A, UGT1A6, GADD45G, SPARC, CAPN2, UGDH, PRNP, TF, SCARB1, RBBP7, SLC12A6, IGF1R, TUBA4A, PLSCR1, SLC20A1, SREBF1, UBE3A, BHMT, PLK4, ABCC1, FOSL1,
SQSTM1, IRS2, HSD11B1, CDK1, CAMK2D, SEC62, CLDN1, ATP2A2, MCM3, SRM, P2RX7, LDHA, PSMA3, CDC25C, S100B, MCM4, CDC42, MARCKS, ECH1, KYNU, STMN1, PENK, SLC22A3, CX3CL1, NR3C2,
BRCA2, CCN4, HEXA, HSD17B4, SELENOM, HMGA2, CYBA, ADRB1, ARNT, RAC1, INSIG2, TNFSF9, TNFAIP6, STAT3, KIF20A, ZMAT3, GOLGA4, UNG, CHRM3, CD47, MFGE8, NFAT5, ADRB2, MT2A, BCL2L11,
TARDBP, ASNS, CYP24A1, CPEB2, GSTK1, S100A4, KRT8, PDE4B, CKB, REM2, ECHS1, RBL1, ATP7A, CDCA8, CENPE, SSR3, CCL3, AKR7A3, SPTLC2, ACTR3, ACOX1, TNFRSF1A, GSTM2, PFKP, ENO3,
AFP, GABRA4, DTYMK, RPL5, SHC1, PLAA, CHEK2, HSPA1B, CITED2, DAPK3, EGR3, HSP90B1, NRP1, PNMT, HPCAL1, ADCY7, NCAPD2, RASSF1, SLC40A1, AURKA, SLC6A2, PNOC, ZFP36, CD36, EGFL7,
NIN, CDC42EP5, RACGAP1, ITGA5, PPP3CA, CYP2C8, CYP11A1, F3, SDS, LGALS8, AK3, GDF15, TSC22D1, RBL2, PRLR, BGLAP, KIF23, TLR4, PES1, NASP, FANCI, TK1, HGF, ADA, CASP12,
SYNE1, MKNK2, CLU, PLCD4, SMC6, BMP4, NEDD9, PLA1A, LITAF, ATM, FOXO3, SULT2A1, CAV1, ELK1, SLC2A2, CD14, DBN1, CCNL1, SERINC3, BUB3, IFT25, EGR2, UBA2, PDIA4, IGFBP5,
TJP1, KLF6, SCT, CHAF1A, LAMB1, SRGN, SLC19A1, XIAP, LDHD, HERPUD1, CREBBP, RAMP2, PIK3R1, PSMD12, DCXR, AKT2, MME, CD9, AIFM1, PLLP, ZFR, PTPRA, KLHL7, TNKS2, TNFRSF10B,
ACAA2, HSPA9, TMPO, CASR, NPC2, CRYZ, GOT2, ALDH2, LY6E, TGFBR2, PDGFB, FOSL2, SKP2, ATL2, PTK2B, FASN, PLA2G4A, IL13, SMC2, CASP6, RNF19B, FNDC4, TIMP3, RAD51, PPT2,
MYLK, GAD2, PA2G4, PKLR, NUSAP1, SERPINH1, CXCL10, GPX2, CDC20, HSD11B2, STK10, CD59, LZTFL1, TCF19, CAMK2A, VDAC1, RHOA, LTF, MAP2K6, CDKN2C, PDCD4, MSH2, TNS1, PSMA1, PLEKHG1,
SLC17A6, PIDD1, NPTX1, TGFA, BID, KDR, PNPLA6, AHCY, ATP1B1, FST, MCM5, CCNG1, NUF2, ITGB5, ALDH7A1, MYBBP1A, UQCRFS1, SLC7A11, TPI1, TXN, PSMA2, PSMA4, DHCR24, VLDLR, SLC11A2,
IER3, ABTB2, FMO5, MALAT1, TNC, CCNG2, CYP26A1, SLC22A5, GCLM, UGT1A3, CDC25B, GEM, S100P, CKS1B, MAPKAPK2, ADAM17, ATR, PSMC5, GRIN2C, PUS1, GOSR2, SLC31A2, AARS1, CYP2D6, UGT1A9,
MGST1, IL33, HTRA1, TFPI2, PAPSS2, TEK, EHHADH, AADAC, TRIM63, STBD1, PPP1R15A, NCALD, PPP1R2, H2BC4, GNAI3, TACC3, NOL3, FGB, SLC22A4, SYNCRIP, IL12B, INSIG1, IL1RN, ABCB11, ADORA2A,
BTG1, ELOVL6, TGFB2, S1PR1, KCNJ6, BDH2, FOXO1, FBXL3, AK4, DRD3, NDRG1, S100A13, POLD4, MACF1, RPL6, RTN4, GPD2, XPA, ITPR1, ARG2, H2AX, DNAJB9, UGT1A8, MMP10, MCM10,
PF4, PDLIM2, NELFA, ATP6V1B2, MCM2, NUDT4, ARHGEF3, PSMA7, MPEG1, MAT2A, SPC25, TTR, SOS1, SLC12A3, STAT1, ACADM, H1-10, WDHD1, ANPEP, FGF21, HSPE1, A2M, RIOK2, ACAT1, LPIN1,
EXO1, DUT, ESCO2, PLA2G12A, TOPBP1, INHBA, FMO1, GRIN2B, CYB5A, DNAJB1, VCL, SLC1A5, FGFR1, PSMB7, LIMA1, NUDT7, PPM1A, HELLS, POU5F1, OPRD1, ACTB, FLT1, SLC16A1, DDX27
